Drugs and their targets in the Therapeutic Target Database (DSigDB)
Organism: Homo sapiens

NSC-87877: inhibitor of PTPN11
Dotac compound: inhibitor of PTPN11
Lenocta: inhibitor of PTPN6; drug s of PTPN6
Asp-BrPmp-Leu: inhibitor of PTPRC
Etidronic acid: inhibitor of PTPRS; drug s of PTPRS
trihydroxy(oxo)vanadium: inhibitor of PTPRS
alendronate: inhibitor of PTPRS, FDPS; drug s of PTPRS, FDPS
2-isooleanolic acid: inhibitor of PYGM
1-D-glucopyranosyl uracil: inhibitor of PYGM
CHEMBL510975: inhibitor of PYGM
CHEMBL491715: inhibitor of PYGM
CHEMBL1078844: inhibitor of PYGM
CHEBI:16218: inhibitor of PYGM
Maribavir: inhibitor of PYGM
2-isoursolic acid: inhibitor of PYGM
CHEMBL577380: inhibitor of PYGM
CHEMBL1077726: inhibitor of PYGM
CHEMBL1077973: inhibitor of PYGM
PSN357: inhibitor of PYGM; drug s of PYGM
CBF: inhibitor of PYGM
CHEMBL1078636: inhibitor of PYGM
FLUORO-PHOSPHITE ION: inhibitor of PYGM
CHEMBL135302: inhibitor of PYGM
Asiatic acid: inhibitor of PYGM
CHEMBL1077758: inhibitor of PYGM
1-D-glucopyranosyl cytosine: inhibitor of PYGM
CHEMBL1081876: inhibitor of PYGM
CHEMBL489799: inhibitor of PYGM
CHEMBL443455: inhibitor of PYGM
CHEMBL134529: inhibitor of PYGM
D6G: inhibitor of PYGM
CHEMBL326611: inhibitor of PYGM
CHEMBL335315: inhibitor of PYGM
CHEMBL1078048: inhibitor of PYGM
CHEMBL1078409: inhibitor of PYGM
CHEMBL574993: inhibitor of PYGM
23-hydroxybetulinic acid: inhibitor of PYGM
Betulin: inhibitor of PYGM
Heptulose-2-Phosphate: inhibitor of PYGM
alpha-D-glucose-6-phosphate: inhibitor of PYGM, AKR1B1
